Organism: Mus musculus
Source: MSigDB 2026.2.Mm, GO biological process

Members (118):
Abhd17b, Adam10, Adam22, Arhgap44, Asic2, Baiap2, Bsn, C1ql2, C1ql3, Cacna2d2, Cacng2, Cacng3, Cacng7, Camk2a, Cdk5, Clstn1, Cnih3, Colq, Cplx1, Dag1, Dlg1, Dlg2, Dlg3, Dlg4, Dlgap1,
Epb41l1, Epb41l3, Erbb2, Erbb4, Exoc4, Gabarap, Ghsr, Git1, Gnai1, Gpc4, Gpc6, Gphn, Gpsm2, Grin1, Grin2a, Grin2c, Grip1, Grip2, Gripap1, Gsk3b, Homer1, Hras, Hspb1, Hspg2, Iqsec2,
Kalrn, Kif2c, Kif5a, Kif5b, Kif5c, Klc1, Lgi1, Lhfpl4, Lrrc7, Lrrtm1, Magi2, Map1a, Map2k1, Mapk10, Mapk8ip3, Mapt, Mecp2, Mpp4, Mylk, Nbea, Neto1, Neto2, Nlgn1, Nlgn2, Nlgn3,
Nphs1, Nptx1, Nptx2, Nptxr, Nrxn1, Nrxn2, Nrxn3, Nsg1, Ogt, Olfm1, Olfm2, Pclo, Prkcz, Rab11a, Rab27b, Rab8a, Rap1a, Rapgef4, Rapsn, Reln, Ric1, Sacm1l, Scrib, Shank1, Slitrk3,
Snap23, Snap47, Stau1, Stau2, Stx3, Stx4a, Sv2a, Tmem108, Tnik, Traf6, Vamp2, Vamp4, Vps26b, Vps35, Vwc2, Zdhhc12, Zdhhc15, Zdhhc2

Gene list: GOBP_PROTEIN_LOCALIZATION_TO_SYNAPSE
protein localization to synapse
Exact source: GO:0035418
